# serum response element binding

Organism: Mus musculus
Source: Gene Ontology annotations
Aspect: molecular function
Evidence codes: IBA biological aspect of ancestor; IDA direct assay; IEA electronic annotation; ISO sequence orthology

Binding to a serum response element (SRE), a short sequence with dyad symmetry found in the promoters of some of the cellular immediate-early genes, regulated by serum.

Genes annotated directly (1):
- Srf (serum response factor): enables, IDA PMID:12732141; IDA (has input Ccn1) PMID:2062642; IDA (has input Fos) PMID:2062642; IDA PMID:24732378; 3 more

Identifier: GO:0010736
Parent terms: is a RNA polymerase II cis-regulatory region sequence-specific DNA binding
